Set: positive regulation of TORC1 signaling (GO:1904263)
Species: Saccharomyces cerevisiae
Database: YeastEnrichr library GO Biological Process 2018
Set type: genes annotated to a Gene Ontology biological process

Genes (10):
- GTR1 (Rag GTPase GTR1)
- RTC1 (Rtc1p)
- SEA4 (Sea4p)
- LST7 (Lst7p)
- LST4 (Lst4p)
- GTR2 (Gtr2p)
- MTC5 (Mtc5p)
- SEH1 (Seh1p)
- SEC13 (GTPase-activating protein SEC13)
- VAM6 (Vam6p)
